# EVX2 (even-skipped homeobox 2)

Organism: Homo sapiens
Source: ChEA3 tissue library, circulatory
Content: genes co-expressed with the factor in samples of this tissue

Co-expressed genes (300):
DEFB119, RP11-216M21.9, KRT71, KRTAP16-1, PRR30, LCN8, PRAMEF12, LMX1A, IGHV3OR16-15, TPRX2, OR10H5, RETNLB, OR8U3, SPATA31E3P, OR4D9, OR3A4P, OR56A3, LINC02694, DEFB118, EIF4E1B, PRR21, IGLV3-9, POU2AF2, OR6N1, SLC22A12,
YBX1P9, DPRX, PTH2, FGF4, OR51F2, KRT76, TRIM42, SLC6A18, MRM3P1, OR2Y1, DNAJB8, TAAR5, TRAV7, OCM2, CST9, AC011513.3, OR2T5, OR51A4, OR2T29, TRBV25OR9-2, RP11-3M1.3, TEKTL1, AVPR1B, RP11-1H8.6, KRTAP6-3,
KRTAP4-4, OR4A11P, OR8B8, IQCF5, KRTAP20-4, OR2T34, TPRX1P1, GJB1, OR51G1, IGHV1OR21-1, GLYCAM1, CYCTP, DNM1P49, HMHB1, IFNA10, KRTAP9-8, OR7D4, REG3G, RP1-281E18.1, RP11-168J5.2, RP11-408E5.4, RP11-51L5.7, RP11-805L22.1, SOCS2P1, TRIM77BP,
ZCCHC13, IFNA14, OR10G1P, RP11-1166P10.8, SNX3P1Y, TRAV25, OR5BS1, OR3A5P, RP11-513D4.3, OR51S1, OR13H1, SETD6P1, OR5A1, OR10P1, CATSPER4, OR51A7, OR52E2, RP11-88L20.1, AC007908.1, HNRNPMP2, OR7G3, KRTAP19-3, CRYGB, OR56A1, RP11-432M8.1,
RP1-232L22__A.1, PADI6, CTSLP6, SPPL2C, VN1R40P, OTX2, OR2T3, CXorf66, OR10K1, ZNRF4, SOD1P2, KIR2DL1, HTR3D, KIR3DL3, FEZF1, CRCT1, RP11-366M4.12, ANHX, ZNF646P1, OR5D18, VN1R4, KIF2B, ISX, AC011753.6, RP11-247C2.1,
RP1-200G19.1, OR1M1, OR4K14, RP1-81D8.5, OR4X1, OR8K5, MSGN1, RP11-163O19.16, KRTAP10-2, SLC6A19, PROP1, KRTAP10-4, OR4S2, FAM181A, RP11-713P14.1, ACTRT2, RANP7, KCNK16, KRTAP10-8, ZAN, MTCO3P40, TBATA, OR4B1, OR2L6P, OR5D15P,
BNIP3P7, ATOH1, NEUROG3, PRM2, FAM236A, KRT1, SMR3B, CRH, LCE1E, MRGPRG, TCP11X1, OR4D6, TM4SF5, USH1C, HTR1A, OR13A1, CHCHD3P3, AC104451.2, CCDC185, BPIFB2, RP11-293B20.2, HMGB3P2, VTI1BP3, OR4S1, AGXT2,
TXNP7, KRT33A, OR14A2, RP11-345F18.1, CLDN25, MUC4, SALL1P1, ADAM6, RP11-101P17.15, AC009299.4, ARSFP1, MTND1P14, ENAM, RP11-483E23.2, CTD-2007N20.1, IGHD3-9, NXF2, RP11-813B8.1, RP11-38O23.3, IGLV7-46, DSCR8, KLK12, KRT85, AC006022.4, IGHV3-7,
HOXD12, LRFN2, RP11-90K18.1, OR10G8, FRG2EP, AC084121.17, TRDV2, PITPNM3, IGKV1-6, PDE11A, HNRNPDP2, CACNA1F, IGHV3-11, RP11-386B1.1, SPG7, FAM166AP9, IGLV1-40, STUM, CTD-3093B17.2, TMEM247, MTCO1P43, RP3-406C18.1, ZNF648, KLF18, TPH1,
RP11-797H7.6, ENPP7P13, IGHV3-20, CABP2, IGKV2-24, TAAR4P, RP11-795A2.3, EPS8L3, AC009965.1, RP11-160K17.1, RP11-407N17.2, CPXCR1, AC008984.5, AP006288.1, GU182351.6, AE000660.4, OR7E156P, TRMT112P4, GAPDHP53, GOLGA6L16P, RP11-347H15.6, RP11-235D19.2, EIF5P2, UBL5P1, WASF5P,
AC092580.2, RP11-646J21.7, TRAV28, OR56A7P, MTND4P1, KIR2DL3, FAM197Y1P, IGLV3-24, MRPL57P1, PHKG1P4, ELOCP11, ELOCP16, IGHE, IGHV4-55, IGLV10-54, MRGPRX1, OR51A1P, RP11-12D5.4, OR10H1, IGLV1-47, RP11-561N12.8, CROCC2, RP3-425C14.7, OR5D3, MORC1,
RP4-569D19.5, AC069513.1, REG1CP, KRTAP10-13P, SLC22A6, RP11-812E19.9, SLC5A4P1, IGHV3-47, ALLC, NEFMP1, MUC5AC, Z95114.7, IGFN1, OR5J2, SNRPGP11, RFPL4AP3, MUC3A, RP11-252C24.2, MTND4P14, FCN2, IGKV1-16, PDHA1P1, HEPACAM, INS, RP11-756D7.1
